LINC02182
Homo sapiens, Enrichr library lncHUB lncRNA Co-Expression

Set type: genes whose expression correlates most with the named gene across public RNA-seq samples
Resource: https://amp.pharm.mssm.edu/lnchub/

Genes (100):
AS3MT ASPHD1 ATP5F1D BAIAP3 BEX1 BLOC1S1 BORCS7-ASMT C16orf86 CAMK2N2 CCDC106 CDK5R2 CELF3 CELF6 CFAP20 CLDND2 COX4I1 COX7A1 CUEDC2 DUSP26 EDF1 EID2B EIF4E1B ENKD1 FAM131C FBXL15
FIMP1 GABARAP GNPTG GP1BB HAND2 HCFC1R1 HSD11B1L IFI27L1 IFI27L2 INAFM1 KCNH2 KRT9 LIN7B LRRC73 MBLAC1 MDP1 MICOS13 MRPL54 MSRB2 NAT14 NDUFA1 NDUFA13 NDUFB8 NDUFS7 NEUROG1
NLRP1 NME7 NOL3 NYAP1 OR13J1 OR52A1 P2RX6 PARD6A PCBP3 PCSK1N PDZD7 PHOX2A PHPT1 PMFBP1 PPP2R5B PRCD R3HCC1 RALYL RARRES2 REX1BD RIPPLY2 RNASEH2C RNASEK RNASEK-C17orf49 RSPH14
RUNDC3A SAMD14 SH3RF3 SHC2 SLC29A4 STOML1 SYT5 TERF2IP TGFBR3L TLE5 TLX2 TMEM179 TMEM208 TRAPPC2L TSPYL2 TSR3 TZMP1 VPS4A VWA5B2 WDR13 ZFAND2B ZFYVE27 ZNF189 ZNF688 ZNF821
